multiple endocrine neoplasia type 2B
Homo sapiens, Rat Genome Database disease ontology annotations

A multiple endocrine neoplasia characterized by medullary thyroid carcinoma, pheochromocytoma, multiple mucosal neuromas and intestinal ganglioneuromas, and often a marfanoid habitus and other skeletal abnormalities.

Identifier: DOID:10016
Synonyms: MEA 2b; MEA IIb; MEN 2b; MEN2b; MEN 3; MEN IIb
Parent terms: is a autosomal dominant disease; is a multiple endocrine neoplasia
Evidence codes: EXP inferred from experiment; IAGP association of genotype and phenotype; ISS sequence or structural similarity

Genes annotated directly (1):
- RET (ret proto-oncogene): EXP from CTD; IAGP from ClinVar; IAGP from OMIM; 29 more
